# muscle stem cell

Organism: Homo sapiens
Source: Harmonizome dataset TISSUES Text-mining Tissue Protein Expression Evidence Scores
Set type: tissue
Association: protein-tissue associations from automated text-mining of biomedical literature
Measurement: association by text-mining

Genes (126):
- PAX7 (paired box 7)
- MYOD1 (myogenic differentiation 1)
- MYF5 (myogenic factor 5)
- PAX3 (paired box 3)
- MYOG (myogenin)
- DMD (dystrophin)
- CCDC140 (CCDC140 long non-coding RNA)
- MSTN (myostatin)
- MYF6 (myogenic factor 6)
- NUMB (NUMB endocytic adaptor protein)
- FOXK2 (forkhead box K2)
- NOTCH1 (notch receptor 1)
- PEG3 (paternally expressed 3)
- FOXK1 (forkhead box K1)
- MYRF (myelin regulatory factor)
- MYH3 (myosin heavy chain 3)
- HEY1 (hes related family bHLH transcription factor with YRPW motif 1)
- MYBBP1A (MYB binding protein 1a)
- RBPJ (recombination signal binding protein for immunoglobulin kappa J region)
- MYH7B (myosin heavy chain 7B)
- LBX1 (ladybird homeobox 1)
- MSGN1 (mesogenin 1)
- NET1 (neuroepithelial cell transforming 1)
- FRG1 (FSHD region gene 1)
- PARM1 (prostate androgen-regulated mucin-like protein 1)
- ASH2L (ASH2 like, histone lysine methyltransferase complex subunit)
- SPRY1 (sprouty RTK signaling antagonist 1)
- MSX1 (msh homeobox 1)
- DACT2 (dishevelled binding antagonist of beta catenin 2)
- MYH1 (myosin heavy chain 1)
- TWIST2 (twist family bHLH transcription factor 2)
- MET (MET proto-oncogene, receptor tyrosine kinase)
- SIX1 (SIX homeobox 1)
- BCL9L (BCL9 like)
- SHH (sonic hedgehog signaling molecule)
- BARX2 (BARX homeobox 2)
- IGF1 (insulin like growth factor 1)
- MEF2D (myocyte enhancer factor 2D)
- CD34 (CD34 molecule)
- SRF (serum response factor)
- TRIM32 (tripartite motif containing 32)
- PAX2 (paired box 2)
- PA2G4 (proliferation-associated 2G4)
- ADSL (adenylosuccinate lyase)
- DUSP10 (dual specificity phosphatase 10)
- PRKD2 (protein kinase D2)
- BMP4 (bone morphogenetic protein 4)
- MEF2C (myocyte enhancer factor 2C)
- DACT1 (dishevelled binding antagonist of beta catenin 1)
- FBXW2 (F-box and WD repeat domain containing 2)
- MAGED1 (MAGE family member D1)
- FBXO32 (F-box protein 32)
- LAMA1 (laminin subunit alpha 1)
- MYL11 (myosin light chain 11)
- PITX3 (paired like homeodomain 3)
- SIVA1 (SIVA1 apoptosis inducing factor)
- MYEF2 (myelin expression factor 2)
- FST (follistatin)
- EZH2 (enhancer of zeste 2 polycomb repressive complex 2 subunit)
- S1PR2 (sphingosine-1-phosphate receptor 2)
- RAD23B (RAD23 nucleotide excision repair protein B)
- STAT3 (signal transducer and activator of transcription 3)
- INSC (INSC spindle orientation adaptor protein)
- GATA4 (GATA binding protein 4)
- CXCL12 (C-X-C motif chemokine ligand 12)
- OBSCN (obscurin, cytoskeletal calmodulin and titin-interacting RhoGEF)
- CENPS (centromere protein S)
- SDC4 (syndecan 4)
- UTRN (utrophin)
- ITGA7 (integrin subunit alpha 7)
- SEC23B (SEC23 homolog B, COPII component)
- GLI1 (GLI family zinc finger 1)
- TBX6 (T-box transcription factor 6)
- BARX1 (BARX homeobox 1)
- GLI3 (GLI family zinc finger 3)
- PITX2 (paired like homeodomain 2)
- MYH6 (myosin heavy chain 6)
- NCAM1 (neural cell adhesion molecule 1)
- DUOXA1 (dual oxidase maturation factor 1)
- HEYL (hes related family bHLH transcription factor with YRPW motif like)
- WNT3A (Wnt family member 3A)
- CKAP5 (cytoskeleton associated protein 5)
- DDX47 (DEAD-box helicase 47)
- TET1 (tet methylcytosine dioxygenase 1)
- GDF11 (growth differentiation factor 11)
- ACVR2B (activin A receptor type 2B)
- ABCE1 (ATP binding cassette subfamily E member 1)
- FZD6 (frizzled class receptor 6)
- ELP1 (elongator acetyltransferase complex subunit 1)
- PSMD4 (proteasome 26S subunit ubiquitin receptor, non-ATPase 4)
- NOG (noggin)
- MESP1 (mesoderm posterior bHLH transcription factor 1)
- CAV3 (caveolin 3)
- FHL1 (four and a half LIM domains 1)
- HYAL1 (hyaluronidase 1)
- FGF6 (fibroblast growth factor 6)
- MYL1 (myosin light chain 1)
- DEK (DEK proto-oncogene)
- MYL3 (myosin light chain 3)
- SUV39H1 (SUV39H1 histone lysine methyltransferase)
- MBTPS1 (membrane bound transcription factor peptidase, site 1)
- EIF2AK4 (eukaryotic translation initiation factor 2 alpha kinase 4)
- CCNE2 (cyclin E2)
- SDC3 (syndecan 3)
- MEOX2 (mesenchyme homeobox 2)
- MYH7 (myosin heavy chain 7)
- HYAL2 (hyaluronidase 2)
- HNF4A (hepatocyte nuclear factor 4 alpha)
- DUSP1 (dual specificity phosphatase 1)
- SIX4 (SIX homeobox 4)
- NANOG (Nanog homeobox)
- TET2 (tet methylcytosine dioxygenase 2)
- HYLS1 (HYLS1 centriolar and ciliogenesis associated)
- CDC6 (cell division cycle 6)
- EYA1 (EYA transcriptional coactivator and phosphatase 1)
- ASXL1 (ASXL transcriptional regulator 1)
- YIPF1 (Yip1 domain family member 1)
- LMNA (lamin A/C)
- MEIS1 (Meis homeobox 1)
- HAS3 (hyaluronan synthase 3)
- SGCA (sarcoglycan alpha)
- FOXO1 (forkhead box O1)
- GLB1 (galactosidase beta 1)
- MEF2A (myocyte enhancer factor 2A)
- SPAG9 (sperm associated antigen 9)
- SPAM1 (sperm adhesion molecule 1)
